# regulation of sarcomere organization

Organism: Homo sapiens
Source: Harmonizome dataset GO Biological Process Annotations 2015
Set type: biological process

Any process that modulates the rate, frequency or extent myofibril assembly by organization of muscle actomyosin into sarcomeres. The sarcomere is the repeating unit of a myofibril in a muscle cell, composed of an array of overlapping thick and thin filaments between two adjacent Z discs. (Gene Ontology, GO_0060297)

Genes (7):
- BMP10 (bone morphogenetic protein 10)
- CAV3 (caveolin 3)
- EDN1 (endothelin 1)
- HDAC2 (histone deacetylase 2)
- MEF2C (myocyte enhancer factor 2C)
- MYLK3 (myosin light chain kinase 3)
- PROX1 (prospero homeobox 1)

Link: http://amigo.geneontology.org/amigo/term/GO:0060297
